PD081993
Homo sapiens, Probes & Drugs

Targets (4):
- AURKB (aurora kinase B): biochemical pActivity 6.75
- INCENP (inner centromere protein): biochemical pActivity 6.75
- KDR (kinase insert domain receptor): biochemical pActivity 5.21
- TTK (TTK protein kinase): biochemical pActivity 8.4
